GO term: diapedesis
Species: Mus musculus
Database: Gene Ontology annotations
Description: The passage of a leukocyte between the tight junctions of endothelial cells lining blood vessels, typically the fourth and final step of cellular extravasation.
Identifier: GO:0050904
Parent terms: is a leukocyte migration; part of cellular extravasation
Child terms with annotated genes: helper T cell diapedesis (3)
Aspect: biological process
Evidence codes: IEA electronic annotation; IMP mutant phenotype; ISO sequence orthology

Genes annotated directly (5):
- Cd99l2 (CD99 antigen-like 2): acts upstream of or within, IMP (occurs in endothelial cell) PMID:23293350
- Fer (FER tyrosine kinase): involved in, IMP PMID:16009680
- Itga4 (integrin alpha 4): involved in, ISO
- Pecam1 (platelet/endothelial cell adhesion molecule 1): involved in, IEA; ISO
- Trim55 (tripartite motif-containing 55): acts upstream of or within positive effect, IMP (part of inflammatory response; part of defense response to virus; occurs in lung) PMID:26452100

Further genes annotated to more specific terms (3):
Crk, Crkl, Ccl5
